Structure: peritracheal cell
Species: Drosophila melanogaster
Database: Alliance of Genome Resources curated wild-type expression
Description: Cell associated with the trachea, found in segmentally-repeated positions. In the embryo and larva, these are associated with branchpoints of the main trachea, in stereotypical positions (Hartenstein and Jan, 1992; O'Brien and Taghert, 1998; Laneve et al., 2013), whereas adult distribution is more varied (O'Brien and Taghert, 1998). Some of these express peptide(s) that appear to be released during larval ecdysis or adult eclosion. There may also be non-peptidergic (PMa) peritracheal cells associated with the peptidergic (PM) cells.
Identifier: FBbt:00006016
Synonyms: PT cell
Parent terms: is a somatic cell; part of tracheal system
Child terms with annotated genes: embryonic/larval peritracheal cell (5); adult peritracheal PM cell (3)

Genes expressed here (3):
- dimm (dimmed): (third instar larval stage, in situ reporter) PMID:9405303; (pupal stage, in situ reporter) PMID:9405303; 1 more
- Kdm2 (Lysine demethylase 2): (pupal stage, in situ reporter) PMID:9405303; (prepupal stage P1, in situ reporter) PMID:9405303; 29 more
- Phm (Peptidylglycine-alpha-hydroxylating monooxygenase): (prepupal stage P4(i), immunohistochemistry) PMID:9405303

Further genes annotated to more specific terms (2):
ETH gcm
